CLK1 (CDC like kinase 1)
Homo sapiens, KEA3, HIPPIE library

Content: binding partners from HIPPIE

Interacting proteins (162):
KLC1, PRKDC, DNAJC24, PSEN2, LMNA, ZNF148, CYP46A1, PHLDB2, CDK12, DPYD, TRA2A, SAFB, KIF14, HNMT, ARPC4, UNC13B, CDCP1, BAG3, HNRNPA0, ITGA5, TJP2, PPFIBP2, GOLM1, SERPINI2, FAT1,
PKD1L1, ANKFY1, SRRM1, ZC3H18, PRMT5, SAMD9L, TMPO, ASL, KRTAP10-7, PLXDC2, RAD21L1, GSDMB, ISG15, ASXL3, TRA2B, SRSF1, THRAP3, RPS4Y1, PPIG, ENO1, PRP4K, IMPDH2, DENND4A, CLK2, ECE1,
SRPK2, ELP6, PRDX5, CDH23, RBM39, MICU3, UBL5, SF3B1, STIP1, CWC27, ATP4A, SRSF6, CTNND2, SFMBT2, NUCLEOLIN, KIF23, SRPK1, PRPF4, RBM15, MAP7, DOCK9, PHF3, FHIP2B, CENPE, FZR1,
COCH, SYMPK, RAPH1, ENTREP2, PTPN1, PPHLN1, GRM6, SPEN, SSBP3, MBP, KRT8, HNRNPA1, SRSF7, NUP153, NPM1, SPTBN4, ZMYND10, RBBP6, YWHAG, LUC7L3, PIAS4, TNIP2, SLFN5, RPL5, ARHGEF12,
RBMX, PDE9A, CFAP20DC, HNRNPA3, HIVEP1, CEP95, FBF1, SHROOM1, CFAP251, DBR1, PPP1CB, SRSF3, TLN2, HSPBP1, TP53RK, ZC3H13, BCLAF1, MFHAS1, RLF, SVOP, ATP10A, RPUSD3, IP6K1, SRSF5, H2BC12,
CUL3, PPP4R3A, DSC2, REV1, PTPN22, LINS1, STK31, SRRM2, MTBP, CLASRP, PATZ1, PRPF38A, C1orf94, MKRN2, CLK1, NF1, AKAP5, ABCA13, SLC35D3, CKAP5, GEMIN5, TEX11, CELSR3, CRNKL1, KHDRBS1,
NCOR1, HTATSF1, TMPRSS2, ACOX2, MTCL1, RASL12, KATNA1, DNAJC13, THY1, MYOM1, RNF4, SLC75A1
